Organism: Schizosaccharomyces pombe
Source: PomBase single-locus phenotype annotations

Genes whose perturbation gives this phenotype (5):
- uve1 (endonuclease Uve1): uvde::LEU2+ (disruption, Substance quantification) PMID:9092661
- rqh1 (RecQ type DNA helicase Rqh1): rad12-502 (amino_acid_mutation, Not assayed or wild type, gel electrophoresis) PMID:7623848; rad12-502 (amino_acid_mutation, Not assayed or wild type, Substance quantification) PMID:9092661
- rad13 (DNA repair nuclease Rad13): rad13::ura4+ (disruption, Substance quantification) PMID:9092661
- smc6 (Smc5-6 complex SMC P-loop ATPase subunit Smc6): rad18-X (unknown, Not assayed or wild type, Other) PMID:8524274
- cut14 (condensin complex SMC subunit Smc2): cut14-Y1 (amino_acid_mutation, Not assayed or wild type, Other) PMID:22645654

Further genes annotated to more specific terms (1):
- cut2 (securin cut2)

Phenotype: decreased UV-damage excision repair
A cellular process phenotype observed in the vegetative growth phase of the life cycle in which UV-damage excision repair occurs to a lower extent than normal. UV-damage excision repair is a DNA repair process that is initiated by an endonuclease that introduces a single-strand incision immediately 5' of a UV-induced damage site, and that acts on both cyclobutane pyrimidine dimers (CPDs) and pyrimidine-pyrimidone 6-4 photoproducts (6-4PPs).
Identifier: FYPO:0004031
Synonyms: decreased UV-damage excision repair during vegetative growth; reduced UV-damage excision repair
Parent terms: is a abnormal DNA repair during vegetative growth
Child terms with annotated genes: decreased UV-damage excision repair during mitotic G1 phase (1); decreased UV-damage excision repair during mitotic G2 phase (1)
